Organism: Gallus gallus
Source: Gene Ontology annotations
Aspect: biological process
Evidence codes: IBA biological aspect of ancestor

Genes annotated directly (1):
- GLRB (glycine receptor beta): involved in, IBA

GO term: synaptic transmission, glycinergic
The vesicular release of glycine from a presynapse, across a chemical synapse, the subsequent activation of glycine receptors at the postsynapse of a target cell (neuron, muscle, or secretory cell) and the effects of this activation on the postsynaptic membrane potential and ionic composition of the postsynaptic cytosol. This process encompasses both spontaneous and evoked release of neurotransmitter and all parts of synaptic vesicle exocytosis. Evoked transmission starts with the arrival of an action potential at the presynapse.
Identifier: GO:0060012
Synonyms: glycinergic synaptic transmission
Parent terms: is a chemical synaptic transmission
